Organism: Danio rerio
Source: FishEnrichr library GO Biological Process GeneRIF
Set type: genes linked to the term through PubMed papers that mention both

Genes (10):
- dla (deltaA)
- dld (deltaD)
- fgf8a (fibroblast growth factor 8a)
- hand2 (heart and neural crest derivatives expressed 2)
- hdac1 (histone deacetylase 1)
- lmx1bb (LIM homeobox transcription factor 1, beta b)
- nr4a2b (nuclear receptor subfamily 4, group A, member 2b)
- pitx3 (paired-like homeodomain 3)
- shha (sonic hedgehog signaling molecule a)
- tfap2a (transcription factor AP-2 alpha)

Gene list: noradrenergic neuron development (GO:0003358)
